VTCN1 (Homo sapiens): relations recorded in curated interaction databases

VTCN1 interacts with ALG1 (BioGRID) [PMID 32938586]; AMFR (BioGRID) [PMID 32938586]; ATP2A2 (BioGRID) [PMID 32938586]; BTLA (HPRD) [PMID 12796776]; CALR (BioGRID) [PMID 32938586]; CANX (BioGRID) [PMID 32938586]; EIF2A (BioGRID) [PMID 32938586]; EIF2AK3 (BioGRID) [PMID 32938586]; H1-1 (IntAct/BioGRID) [PMID 30021884]; HSP90AA1 (BioGRID) [PMID 32938586]; NCALD (IntAct/BioGRID) [PMID 28514442, 33961781]; NGLY1 (BioGRID) [PMID 32938586]; NUP210 (BioGRID) [PMID 32938586]; RPN1 (BioGRID) [PMID 32938586]; RPN2 (BioGRID) [PMID 32938586]; SEC61A1 (BioGRID) [PMID 32938586]; STT3A (BioGRID) [PMID 32938586]; UGGT1 (BioGRID) [PMID 32938586]; VCP (BioGRID) [PMID 32938586].